Regulator: HDAC11 (histone deacetylase 11)
Species: Homo sapiens
Database: RegNetwork

Targets (9):
TNF, PHYHIP, HDAC6, CDKN1A, NELFCD, MYC, TNFSF4, IL10, IL17A
